GFI1B (growth factor independent 1B transcriptional repressor)
Homo sapiens, ChEA3, Enrichr query co-occurrence library

Content: the 300 genes that most often appear with the factor in gene lists submitted for enrichment analysis

Co-occurring genes (299):
GATA1, TAL1, KLF1, NFE2, CA2, HEMGN, BHLHE40, EGR1, ANK1, ITGA2B, AURKB, DLEC1, FOS, RGS18, TINAGL1, PLPPR3, GATA2, LMO2, RHAG, MYB, PRKAR2B, RUNX1, SLC4A1, SNCA, ALAS2,
ITGB3, EPOR, MYC, XK, LRIG1, CA1, HECA, PTP4A3, DUSP12, THBS1, SPI1, BLVRB, KEL, JUNB, LCN2, PTGS1, IRF1, CDKN1A, PF4, TFRC, PDZK1IP1, HOOK2, NCOA3, NAPSA, RRM2,
TSPAN33, MEIS1, TENT5C, HOOK1, FANCA, SLC38A5, SLC40A1, F13A1, CCNB1, ZBTB16, GFI1, CTSE, JUN, RSAD2, VWF, CELSR1, CPA4, F2R, CD36, CAVIN2, GRAP2, S100A9, CLU, CEBPB, MKI67,
ADD2, SPTA1, ATF3, LMNA, AQP1, TUBB1, CDKN3, GMPR, POLR1B, CXCL10, PKN1, IRF8, PPARG, CD9, NFATC1, EFNA2, GYPA, LYL1, GYPC, NR4A1, CBFA2T3, SLC25A37, LGALSL, KLF4, GP9,
DMTN, DDR2, ETS1, IKZF1, MPO, SELENOP, AQP7, CPOX, STAT5A, MMP9, ERMAP, BCL6, BTG2, PKLR, TGM2, CCNA2, SOCS3, S100A8, BIRC5, MGLL, E2F2, ZFPM1, SPTB, GNG11, HMBS,
SOAT2, GATA3, IL1B, PXDN, LONP1, SLC14A1, LTF, HCK, ICAM4, PLEK, CXCR4, GADD45A, MFSD2B, NCF4, TPM1, EGR2, TREML1, PDLIM1, CEBPA, ID2, CHEK2, UROD, ALOX5, ITGB2, ATP2A3,
MYBL2, UBE2T, FLI1, GP1BA, UBE2L6, NR5A1, PBX1, CCND1, BCL2L1, TUBA8, COL5A1, STOM, CCND3, STAT3, FECH, KIT, SPARC, TK1, RAD51, MRTFA, FOSB, LGALS13, S100A4, SELENBP1, BCL3,
FAM117A, TOP2A, VSIG2, PADI4, KLF2, GDF15, TUBA4A, UBE2C, CCL5, FOSL2, TFR2, PPBP, ASNS, ZEB2, CDK1, LGALS3, TRIM10, TGFBI, CHAMP1, CST7, NR4A2, SLC39A8, MELTF, CLEC1B, ALDH1A1,
RARA, DUSP2, SLC2A3, APOE, G0S2, PRDX2, FOXO3, TMCC2, LEF1, CACNA1A, ADGRG1, ANXA1, DTL, KCNN4, CD69, GNAZ, CD79B, TSPAN32, GCLM, SMAD3, LTBP1, SLPI, FCER1G, PIGU, RHD,
TMEM40, IRF7, TRIM58, IRF4, RGCC, STAT1, SELL, TMOD1, HOOK3, SERPINE1, PTGS2, CITED4, PRDM1, TSC22D1, MCM7, BRCA1, MEF2C, FERMT3, IFIT3, NRGN, PSMA7, ELANE, ALOX12, VDR, GNA15,
STAT4, SMOX, SOX6, ETS2, CSF2RB, IFITM3, ESAM, GADD45G, FYB1, AURKA, H1-0, HHEX, ITGA6, TRAF3, JCHAIN, E2F8, CCNB2, LGALS3BP, TSPO2, LAPTM5, BTK, SLC16A3, CD44, GUCY1B1, NFIA,
SPHK1, PIP5K1B, ISG20, RBM38, IL33R, NUSAP1, MECOM, ABCB4, MMP25, PAEP, PRKCSH, TLCD4, ALOX5AP, CCR7, SEPSECS, SLC43A3, MGST3, NOTCH1, IER3, S100A6, RASGRP2, HMGB2, COL18A1, CDC25B
